Kdm5b (lysine demethylase 5B)
Mus musculus, ChIP-Atlas target genes

Method: ChIP-seq peaks within 1 kb of the transcription start site, averaged over public experiments; at most 1,000 genes are listed

Genes ranked by mean peak score (1000):
Sspn, Asmt, Sfi1, Gm51573, Dux, Zfp978, Gm21190, Stk32c, Zfp268, Spata31e2, Slc51b, Gm13276, Zfp991, Speer4c1, Tmem267, Zfp982, Potefam3b, Tmem229a, Trpm3, Hmox2, Ccdc172, Zfp984, Zfp979, Erdr1x, Scn8a,
Fut8, Gm13285, Krtap9-22, Hjurp, A730008H23Rik, Lipo2, Gda, Gm13272, Potefam3e, 3110040M04Rik, Krtap9-1, Gm9758, Slc24a3, Iqsec3, Chgb, Uhrf2, Rnls, Lipo3, Luzp4, Gm13275, Gm21083, Npas4, Krtap2-20, Elobl, Krtap4-20,
Mplkipl1, Uqcrfs1, Rrs1, Stk31, Krtap9-21, Ifna12, Htr7, Krtap9-20, Rtbdn, Sec31b, Slc16a12, Zfp600, Ric1, Prkg1, Rcl1, Xkr7, Zfp518a, Brd10, Celsr3, Minpp1, Trank1, Ifna5, Tspyl5, Topaz1, Krtap4-21,
Erich5, Pgm5, Krtap4-16, Kdm2a, Ankdd1b, Potefam3a, Gm13287, Sp110, Dlc1, Krtap4-13, Spaca1, Adam22, Phyhipl, D030056L22Rik, Mpp7, Tmprss12, Lce1m, Zfp943, Zfp942, Spag16, Igfbp7, Sprr2a2, Sprr2a1, Krtap9-3, Mtln,
Plagl1, Efr3a, Kcnv2, Scin, Pdzd8, Stxbp5l, Krtap2-4, Alyreffm8, Alyreffm7, Alyreffm6, Gpr150, Slc6a20a, Cntn1, Krtap4-8, H1f7, Or13d1, Plaat5, Oasl1, Hectd2, Pigf, Cript, Lce3c, Gm7609, Trpm6, Krtap2-21,
Dynlt2a2, Dynlt2a3, Sorcs1, Papss2, Chuk, Gm3264, Polk, Eif3a, Cert1, Prlhr, Ch25h, Terb1, Fbxl7, Cacul1, Golga7b, Cthrc1, Tnfrsf21, Majin, 4930524B15Rik, Stambpl1, Dock9, Zfp988, Cdc37l1, Ablim1, Sema6d,
H2bc6, Krtap1-4, Grk5, Sycp1, Abcc12, St6gal2, Rbm20, Cep78, Ermardl2, Kbtbd12, Robo1, Atad5, Dnajc6, Osbpl8, Nell2, Atp5f1e, Cryge, Psma5, Pcsk5, Anks1b, P2ry1, Crh, Erlin1, Sybu, Marchf11,
Gipc2, Slc44a3, Pabir1, Kcnab1, Alyreffm5, Rtn1, Ndufc2, Nanos1, Gmds, Vps13b, Akain1, Zfp599, Trim37, Smpdl3a, Ptchd3, Tmcc3, Krtap2-22, Smndc1, Il20ra, Tbc1d12, Hells, Dusp12, Dnajb3, Krt6b, Atrnl1,
Rmdn2, Gpam, Dync1i1, Ppm1g, Slc25a31, Relch, Pign, Kif21a, Hycc1, Exoc2, Rasgrf2, Or2i1, Phf20l1, Atad1, Slc16a10, Scrt1, Ffar4, Gm13290, Gm13289, Emb, Hspa4l, Glra1, Vps13a, Afg2b, Hdgfl1,
Clcn4, Ddx46, Slf2, Fam171b, Sdhc, Mpz, Marchf5, H2bc12, H2ac12, Cpeb3, Spata6l, Mtdh, H2ac10, Fam107b, Aldh1a2, Aldh18a1, H3c15, H3c14, Slc35f1, Shoc2, Pdcd11, Nap1l5, Irak3, Hey2, Atosa,
Bbip1, Atp5mk, H2bc13, H2ac13, Syt14, Sgk3, Zscan30, Lama3, H2bc27, Mpv17l, Krtap4-7, Ifrd1, Acot6, Rhobtb3, Chrnb2, Celf6, Klf3, Diras2, Zfp398, Marchf10, Cep85l, Slc16a1, Sbno1, Ctnnd1, Clta,
Btbd18, Arhgap12, Slc26a4, Slc25a3, Psmd11, Krtap4-6, Kcnv1, Kbtbd7, Ikbip, Ccer1, Apaf1, Alkal1, Dpy19l2, Akip1, Zzef1, Mcc, Ilrun, Gphn, Ddx10, Cyb5d2, Rnf139, Gtsf1, Ptger3, Celf1, H2ac19,
H2ac18, Tmem181a, Krtap1-3, Galnt3, Uqcc6, Sst, Sfswap, Nsfl1c, Lce1b, Itga4, Arhgap29, Wdr47, Tbc1d30, Gm14325, Cyb5r4, Exoc6, Prrc2c, Sertm1, Marchf4, Ugt1a1, Sypl2, Ppp1r12b, Pcmt1, Cpne3, Cbln2,
Zmym2, Sp140l2, Mettl2, Habp4, Got2, Dnajb9, Taf3, Polr1f, Sf3b1, Sertad2, Fbxo5, Fbln7, Acvr1c, Orc2, Kcnh8, Dnah9, Tctn3, Eya3, Entpd1, Trim52, Taf7l2, Gsto1, Gcnt1, Fam135b, Apbb2,
Smc5, Rsbn1, Ralyl, Fbxo22, Dlat, Pag1, Dennd10, Krtap13, Zfp281, Btrc, Vti1b, Trpc6, Prkar2b, Prex2, Lekr1, Rln1, Pank1, Spag6l, Slc7a14, Rpn1, Cds2, Serpinb6a, Lactb, Tspan13, Tlk2,
H2-Q1, Cfap43, Zdhhc6, Vti1a, Uchl5, Ro60, Rgl1, Arpc5, Togaram1, Rc3h1, Rbm45, Nfxl1, Klhl28, Immt, Gch1, Etf1, Rragc, Cep350, H4c11, 9030624G23Rik, Cep55, Ppp1r3c, Pde5a, Kbtbd6, Dbx2,
Atl3, Wrnip1, Uba5, Tmem38b, Syt1, Lrp11, Clpx, Acad11, Pdgfc, Nlgn1, Ank2, Matcap2, Skp2, Sgip1, Rtn3, Lmbrd2, Tesmin, Ss18, Srsf7, Smyd4, Rpa1, Nudcd3, Cdc25a, Gpr6, D1Pas1,
Krtap31-2, Kif5c, Usp22, Fam117a, Elmo1, Ttc41, Suz12, Rims2, Mia3, Psmd6, H60b, Fsip1, Ywhaq, Usp13, Pde4dip, Fh1, Dennd2c, Tuft1, Tmem26, Ppm1e, Pgap1, Slc60a2a, H2bc15, H2ac15, Cyp2u1,
Wwtr1, Tnfaip8l3, Glb1l2, Ift70a2, Slc25a13, Ostf1, Nmrk1, Hbs1l, B4galnt2, Atr, 1700065D16Rik, Tmed8, Samd15, Pgam1, Adgrg6, Spesp1, Nrxn1, Cyp51, Prkca, Ppp1r14c, Plaat1, Ncoa7, Ptprk, Asph, Arhgef26,
Srsf12, Spindoc, Jam2, Ubr3, Tacr3, Svep1, Slc35g2, Shprh, Krtap4-2, H2-T5, Abcg2, Zdhhc3, Moxd1, Marchf6, Gigyf2, Exosc7, Dcbld1, Alkal2, Ube2d2b, Spats2l, Plekhh2, Ipo11, H1f4, Ccdc85a, Samtor,
Spag9, Rfx3, Pdia3, Mrpl9, Kti12, Cog8, Catsper2, Zmym5, Slc25a40, Osbpl6, Kank1, Hadhb, Hadha, H3c2, H2ac4, Fam204a, Dbf4, Rpl36al, Polr2b, Noa1, Myo10, Mgat2, Gphr, Frat1, Cerkl,
Zfp664, Pdlim1, Pcgf5, Kctd3, Galk2, E2f7, Dock8, Cops2, 4930447C04Rik, 1110032F04Rik, Ntaq1, Ttbk2, Ssh2, Npy, Tesk2, Rock2, Rad51ap2, Ms4a13, Fbxw4, Fam185a, Ccdc146, Acot4, Zfp157, Sidt1, Oser1,
Ociad1, Nr6a1, Mrm3, Med13, Klf14, Hacd3, Greb1l, Glod4, Ano6, Tmeff2, Tgfbr3, Syt10, Rspo2, Prickle1, Ppp2r5a, Nfe2, Ndufaf2, Lta4h, Hykk, Stpg2, Rock1, Pfn4, Mrps18c, Helq, Cplane1,
Tcp11l2, Stk32a, Pde1b, Mars2, Elavl4, Adgrl4, Pten, Tmem178, Rab5b, Phf10, H2-Q10, Vcpip1, Tcf24, Shpk, Meox2, Itgb8, Hnrnpa2b1, Grin1, Ehd3, Ctns, Cbx3, Vcpkmt, Tnfaip3, Prepl, Pigk,
Pcp4l1, Kcnq5, Camkmt, Arid4a, Acot12, 1810055G02Rik, Tiam2, Kmt2e, Tasor2, Smchd1, Slc25a21, Lpgat1, Cry1, Crk, Crebzf, Zfp623, Slc35b4, Ppfia4, Plcl1, Nmt2, Mindy2, Lipa, Lin7a, Lhfpl3, Ildr1,
Atic, Tomm70a, Shroom3, Lrba, Ifnar2, Gm3667, Epb41, Cdyl, Setd3, Rida, Pop1, Gpr176, Gm10778, Epn2, Ccnk, Bmpr1b, Agtr1a, Adamts20, Qng1, 1700016H13Rik, Xpr1, Socs7, Psmb4, Pparg, Htt,
Gtf3c4, Alyreffm9, Alyreffm4, Gm3752, Gm3488, Fgfbp3, Elmod1, Ddx31, Map4k3, Mael, Ddx43, Anln, Zfp433, Zfp280b, Twf1, Tcf12, R3hcc1l, Nus1, Ndufb6, Myo1d, Slc68a1, Gm32687, Fbxw7, Cyth3, Zfc3h1,
Thap2, Tex12, Supt7l, Slc4a1ap, Slc25a27, Dmxl2, Cyp39a1, Tmem231, Stxbp4, Pde3a, Lgr5, H3c13, H2bc18, H2bc11, H2ac11, Dnajc13, Crybg3, Cox11, Zcwpw2, Rbm12b2, Pth2r, Net1, H3c3, Gls, Borcs5,
Azi2, Zfp367, Scg3, Prrg4, Prpf40a, Ier5, Galnt14, Arl6ip6, Spmip4, Prmt6, Mctp1, L3hypdh, Jkamp, Apba1, Tcte3, Pdzrn4, Kif20b, Hspa1b, Ermardl1, Bloc1s4, Tmem200a, Or10c1, Khdrbs2, Ca2, Zmynd11,
Zfp287, Gm14625, Znrf1, Spdye4b, Scrn1, Rbak, Pabpc1, Gm17266, Eif4ebp2, Arpc2, Zxdc, Tnks2, Slc6a17, Rpl21, Rnf34, Ndufb3, Hycc2, Add3, Rprm, Rnf212, Exoc1, Emc7, Abhd18, Ube4b, Rasef,
Ppp1r14bl, Phlpp1, Mybl1, Hnrnpul2, H1f2, Gpatch8, Krtap4-23, Acer2, Krtap4-9, Mtrnr2l7, Dhx9, Ctnnd2, Atp2c1, Abi1, Zhx1, Dync2i1, Tc2n, St3gal5, Smu1, Rfk, Ism1, Hnrnph3, Gm5784, Coch, Arhgap39,
Acp6, Psmd3, Naa15, Hs3st2, Gm13279, Gm13278, Flvcr1, Dazl, Ubtd1, Samd5, Mms19, H2bc4, H2ac6, Gosr2, Dlgap3, Derl1, Cilk1, Ccdc152, Zbtb11, Vps4b, Sypl1, Syne1, Specc1, Prcc, Pld5,
Pigh, Mettl8, Meiob, Grb14, Deup1, Dcaf17, Cystm1, Cpd, Asrgl1, Akap19, Stk25, Pcolce2, Nwd2, Lcmt2, Hs3st1, Atf2, Mapda, Wipi1, Nxf1, Lyn, Kitl, Alg9, Romo1, Pskh1, Nfs1,
Kif23, Gpr156, Bdnf, Arhgap32, Uxs1, Tmem109, Rtca, BC005537, Asns, Asap1, Ttc17, Tanc2, Slc35e2, Ppp6r2, Nefl, Mxi1, Kdm7a, H3c10, Fbxo7, Ehmt1, Ankrd13c, Wdr70, Ube2d1, Sox30, Slc6a15,
Scai, Plpp6, Pitx3, Mfap3l, Mapk8ip3, Man2a1, Lrrd1, Ermp1, Dhx40, Clk4, BC049762, Ap1g1, Actl6a, 2300009A05Rik, Zfp981, Sgpp2, Pmm1, Mme, Meikin, Gnai3, Dzip1, Dync1h1, Acap2, Zfp365, Vwa2,
Slc22a23, Septin2, Rnpep, Nphs2, Htr4, Hdlbp, H3c7, Gpr135, Dgke, Dennd4a, Ctnnal1, Ccdc68, Acbd6, Tcte2, Slc35f2, Ralgapb, N4bp2l2, Msh4, Lancl1, Dnajb6, Afdn, Pcx, Oga, Dnajc10, Adpgk,
Zfp3, Tdrd1, Srpk2, Slc22a21, Patl1, Med17, Matn2, Map3k2, Kdm3b, Itgb1, Krtap4-26, Bicc1, Traf6, Snu13, Rab8b, Faim, Eml5, Dpysl3, Asf1b, Zcchc7, Tyw2, Tle4, Slc33a1, Selenof, Osbpl9,
Map3k12, Hs2st1, Gmcl1, Krtap4-22, Ddx42, Ccdc47, Tubd1, Rps6kb1, Myo16, Gpr155, Gmps, Frzb, Elp1, Dnaja3, Cxcl3, Chmp4c, Ankhd1, Adss, Abitram, Ttc23l, Tet2, Sema3e, Npat, Nefm, Ginm1,
Gar1, Cers6, Atm, Txnl1, Hormad1, Dkk1, Zbtb10, Wif1, Tut4, Timm9, Strip1, Sowahc, Septin10, G3bp2, 2700049A03Rik, Zfp622, Prkacb, Mlh1, Fgf5, Epm2aip1, Sgce, Scyl2, Peg10, Pde12, Nrcam,
Pals1, Mapkapk2, Jak2, Hsf5, Bloc1s5, Zfyve9, Tsc1, Ticrr, Plcb1, Papolg, Lclat1, Larp4, Gna12, Slc27a2, Scarb2, Pole3, Pip5k1b, Pank3, Slc71a2, Gldc, Egfr, Arhgap26, 4933430I17Rik, Ift70b, Slc10a7
